# PMC10243915-uxad037 Suppl Supplementary Table S1B-Table s3b.pdf-219-PINK1-AS PINK1

Organism: Homo sapiens
Source: Enrichr library Rummagene kinases
Set type: gene sets mined from supplementary tables of open-access papers
Resource: https://rummagene.com/

Genes (35):
HSF1, DCTD, SLC60A1, LMLN, PLAG1, PAPPA, BDH1, UBE2J2, SLC25A4, ANO10, PTX3, ATP10B, CASKIN1, SOX6, ACSM2A, KATNIP, ACSM2B, CABP4, PPP3CB, SLCO1A2, APOOL, CORO6, KCNH4, CORO2A, TTC19,
PPP1R26, CAPN8, NUP85, NALF2, RBM33, FKBP10, PARP16, TIMM13, PRR36, MINDY2

Study: PMC10243915
